Organism: Homo sapiens
Source: Enrichr library ARCHS4 TFs Coexp
Set type: genes whose expression correlates most with the named gene across public RNA-seq samples
Resource: http://amp.pharm.mssm.edu/archs4

Genes (299):
AC091633.2, DOCK8-AS1, NPAP1, KB-1980E6.2, ZNF583, ZNF969P, LLNLF-187D8.1, NOS2P3, AC083899.1, RILPL1, FAAP24, GIPR, AC006335.11, RP11-58E21.1, RP11-617J18.1, CMB9-22P13.1, MDS2, HTN1, TCAF2, EPPIN, RP11-484L7.1, CEP43, MORN3, TNRC6B, FAM76A,
RP11-778J16.2, TMEM266, KIF5B, RP11-15G8.1, ZNF713, ZNF665, RP11-515E23.1, P2RX5-TAX1BP3, ALG14, SH2D3A, ZNF626, RP11-749H20.3, CTD-2063L20.1, RP11-231P20.2, AFG2A, TMEM68, KIF6, MCOLN3, ZNF273, SLC25A16, RP11-586D19.1, CATSPERB, CTD-2554C21.2, RP11-484L7.2, RP11-286N22.8,
DZANK1, SPATA17, ZYG11A, CEACAM22P, CSNK1A1, AMN1, CTD-3105H18.14, ZNF385C, AP006285.1, AC016712.1, RP11-74M13.4, TMED4, CYP46A1, FAM47E, DMAC2L, BCAS2, SLC35E2A, CTC-281F24.3, ZDHHC15, AMD1P4, AC012354.8, FBXO48, RP5-1000K24.2, CTB-167G5.6, ZNF429,
GYG2P1, TOR1AIP2, TMEM213, PCDHA10, EML6, KCTD19, AC111200.2, CFAP92, FOXL2NB, RPL21P3, CNKSR3, RGPD5, ZNF37BP, KCNV1, OLA1P3, RP11-455G16.1, PHKG1, F2RL3, SCLY, IAH1, EIF3EP2, WTIP, PCDHA9, APOOL, RP11-1016B18.1,
MARVELD2, HSCB, GEMIN6, GLIPR1L2, MRLN, SLC25A45, AC073065.3, ACKR2, ABCA9, CCDC122, SLX4IP, CFAP74, ZNG1E, ZNF556, TMEM116, SLC9A7P1, MARCHF6, LRRC74B, ZNF829, IFT22, RAB33B, RP1-217P22.2, PXMP4, ZNF774, PAAF1,
ASPA, EXOSC6, RIN2, ZNF70, PCDHGA8, ZNF570, FAM221A, C1orf56, GALR1, TSLIG3C, OR7D2, DELEC1, SCG5, ACOXL, AC110926.4, LHFPL5, ZNF674, PRR19, TSPYL1, C1orf167, TOMM20P4, ZNF891, LINC02210, XPNPEP3, TMEM212,
AGBL4, RP11-229P13.2, SAR1B, RPL7AP71, FBXW12, SLC30A2, ZBTB8A, MARCKSL1P2, RP11-451M19.2, CYB5R5, AC156455.2, MAS1, BCLAF3, SLFN12L, MCF2L2, ZC3H8, OAZ3, PTGES3L, HYKK, PDE11A, NOTO, AP4S1, GTF2IP7, TERB1, RNFT2,
NPFFR1, CMC2, MKRN9P, RPL30P5, LYRM7, SERF1A, EFCAB3, MRPS17P1, CFAP97D1, MOGAT3, GPR137C, FFAR4, LDHAL6CP, FAM153CP, ZNF382, CNOT6LP1, ZNF562, ZNF662, OPRM1, PDE4C, OCM, PTGR2, DRC8, C17orf75, YWHAQP5,
WHAMM, PTEN, RRN3P1, AC012454.4, CRPPA, PKD1L2, RP11-307A17.2, HSP90B3P, ZNF99, CTC-232P5.4, GTF2IRD2, ZBTB8B, ASB3, CDKL5, POU5F2, ZNF506, TOGARAM2, C12orf60, RO60, ZNF527, SNRPCP4, POLN, TSPAN10, PCBD2, GSTO2,
PRXL2C, PGBD4, ANKRD30B, CD300LD, ZNF611, AL365202.1, STPG1, NUGGC, RP11-568K15.1, RP11-169L17.3, ZNF716, ZNF333, MTND4P30, ADGRD2, IZUMO2, ZNF835, RP11-551L14.4, C10orf67, RPL23P11, ADAMTSL3, C2orf92, SSTR2, RAD52, MYCBPAP, C2orf81,
EFCAB5, TRIM73, TLCD2, PCDHGA6, RPS3P6, ZNF793, ZNF383, SPATA6L, RP11-452G18.1, RP11-44F14.1, RIC3, C4orf36, ATP6V0D2, KCNG4, THAP5, MRPL42, RP11-386I23.1, ZBTB25, AC017078.1, CFAP69, LINC03042, MPLKIP, STRN3, RNF222, GRM6,
TMC2, PABPC1P1, THAP6, USHBP1, KIR3DX1, ALG11, LCLAT1, UBE2Q2P2, PPP5D1P, CA5A, RP11-111M22.2, AP006285.2, TMEM105, OTUD6A, GTF2H5, PCDHB1, CTD-2521M24.4, TCF23, ORC4, AC005019.2, PDCD6IPP2, ZNF8, ZNF566, SMIM35

Gene list: ZNF568 human tf ARCHS4 coexpression
